RNASET2-deficient cystic leukoencephalopathy
Caenorhabditis elegans, Alliance of Genome Resources disease annotations

A leukodystrophy that is characterized by non-progressive leukoencephalopathy, bilateral cysts in the anterior part of the temporal lobe, cerebral white matter anomalies and severe psychomotor impairment.

Identifier: DOID:0081007
Synonyms: Cystic Leukoencephalopathy; Cystic Leukoencephalopathy without Megalencephaly; infantile-onset RNASET2 deficient cystic leukoencephalopathy; LEUKOENCEPHALOPATHY, CYSTIC, WITHOUT MEGALENCEPHALY; RNASET2-RELATED CONDITION
Parent terms: is a autosomal recessive disease; is a leukodystrophy; is a Leukoencephalopathies; is a Cysts
Evidence codes: IEA electronic annotation

Associated genes (1):
- rnst-2 (Ribonuclease T2 protein rnst-2): implicated via orthology, IEA based on RNASET2 (Hsa), rnaset2 (Dre)
